PMC4991391 F1
Homo sapiens, Enrichr library PFOCR Pathways 2023

Study: PMC4991391
Set type: genes read from a pathway figure of a published paper
Resource: https://pfocr.wikipathways.org/

Genes (11):
APC, KRAS, BRAF, MTOR, EGFR, SMAD2, BAX, SMAD3, SMAD4, BCL2, AKT1
